Hermansky-Pudlak syndrome 3
Mus musculus, Rat Genome Database disease ontology annotations

A Hermasky-Pudlak syndrome that has material basis in homozygous or compound heterozygous mutation in the HPS3 gene on chromosome 3q24.

Identifier: DOID:0060541
Synonyms: HPS3; HPS3-RELATED DISORDERS
Parent terms: is a Hermansky-Pudlak syndrome
Evidence codes: IAGP association of genotype and phenotype; ISO sequence orthology

Genes annotated directly (1):
- Hps3 (HPS3, biogenesis of lysosomal organelles complex 2 subunit 1): IAGP from MouseDO; ISO from OMIM; ISO from ClinVar PMID:11590544; 1 more
